GO term: intestinal absorption
Species: Homo sapiens
Database: Gene Ontology annotations
Description: A process in which nutrients are taken up from the contents of the intestine.
Identifier: GO:0050892
Parent terms: is a digestive system process
Child terms with annotated genes: intestinal folate absorption (2); intestinal lipid absorption (12); intestinal hexose absorption (5); intestinal iron absorption (1)
Aspect: biological process
Evidence codes: IBA biological aspect of ancestor; IDA direct assay; IEA electronic annotation; IMP mutant phenotype; ISS sequence or structural similarity; TAS traceable author statement

Genes annotated directly (12):
- ADRA2A (adrenoceptor alpha 2A): involved in, TAS PMID:17655843
- CD36 (CD36 molecule (CD36 blood group)): involved in, ISS; IEA
- F11R (F11 receptor): involved in, IMP PMID:23885123; IBA; IEA
- FABP2 (fatty acid binding protein 2): involved in, IEA
- KCNQ1 (potassium voltage-gated channel subfamily Q member 1): involved in, ISS
- LEP (leptin): involved in, IDA PMID:24340098
- SLC13A2 (solute carrier family 13 member 2): involved in, ISS
- SLC26A6 (solute carrier family 26 member 6): involved in, ISS
- SLC35G1 (solute carrier family 35 member G1): involved in, IDA PMID:39508819
- SLC52A3 (solute carrier family 52 member 3): involved in, IMP PMID:21854757; IDA PMID:24264046; IMP PMID:30892938
- TJP2 (tight junction protein 2): involved in, IMP PMID:23885123
- TMEM237 (transmembrane protein 237): involved in, IMP PMID:30892938

Further genes annotated to more specific terms (18):
- ABCG5 (ATP binding cassette subfamily G member 5)
- ABCG8 (ATP binding cassette subfamily G member 8)
- AKR1C1 (aldo-keto reductase family 1 member C1)
- CEL (carboxyl ester lipase)
- EZR (ezrin)
- FOLH1 (folate hydrolase 1)
- HEPH (hephaestin)
- LDLR (low density lipoprotein receptor)
- LIMA1 (LIM domain and actin binding 1)
- NPC1 (NPC intracellular cholesterol transporter 1)
- NPC1L1 (NPC1 like intracellular cholesterol transporter 1)
- PLS1 (plastin 1)
- SLC2A5 (solute carrier family 2 member 5)
- SLC46A1 (solute carrier family 46 member 1)
- SLC5A1 (solute carrier family 5 member 1)
- SOAT2 (sterol O-acyltransferase 2)
- UGCG (UDP-glucose ceramide glucosyltransferase)
- VIL1 (villin 1)
